Organism: Homo sapiens
Source: GenCC gene-disease validity submissions

Genes (1):
- SLC25A22 (solute carrier family 25 member 22): strong (autosomal recessive, Labcorp Genetics (formerly Invitae)) PMID:15592994 PMID:19780765; strong (autosomal recessive, PanelApp Australia) PMID:15592994 PMID:19780765; strong (autosomal recessive, G2P)

Disease: developmental and epileptic encephalopathy, 3
Identifier: MONDO:0012245
